# microtubule cytoskeleton organization involved in mitosis

Organism: Dictyostelium discoideum
Source: Gene Ontology annotations
Aspect: biological process
Evidence codes: IMP mutant phenotype

Any microtubule cytoskeleton organization that is involved in mitosis.

Genes annotated directly (1):
- rapA (Ras GTPase): acts upstream of or within, IMP PMID:25298405

Further genes annotated to more specific terms (28):
- aurK (Aurora family protein kinase)
- DDB_G0276779 (WD40 repeat-containing protein)
- DDB_G0276805 (hypothetical protein)
- DDB_G0279655 (hypothetical protein)
- DDB_G0280249 (hypothetical protein)
- DDB_G0282215 (AAA ATPase domain-containing protein)
- DDB_G0282241 (hypothetical protein)
- DDB_G0284219 (hypothetical protein)
- DDB_G0285313 (hypothetical protein)
- DDB_G0290509 (centrosomal protein 55 kDa)
- DDB_G0293498 (UBX domain-containing protein)
- dhcA (cytoplasmic dynein heavy chain)
- dynF (dynactin subunit p27)
- gskA (GSK family protein kinase)
- icpA (inner centromere protein, ARK binding region family protein)
- kif13 (kinesin family member 13)
- kif2 (kinesin family member 2)
- kif4 (kinesin family member 4)
- kif6 (SAM domain-containing protein)
- lis1 (WD40 repeat-containing protein)
- mtaA (XMAP215 family protein)
- myoC (class I myosin)
- nudE (Lis-interacting protein)
- plk (polo family protein kinase)
- ppp2r4 (phosphotyrosyl phosphatase activator)
- scrA (hypothetical protein)
- tacc1 (transforming acidic coiled-coil-containing protein)
- tubC (gamma tubulin)

Identifier: GO:1902850
Synonyms: microtubule cytoskeleton organisation involved in mitosis; microtubule dynamics involved in mitosis
Parent terms: is a microtubule cytoskeleton organization; is a mitotic cell cycle process
Child terms with annotated genes: mitotic spindle organization (25); establishment of mitotic spindle localization (3)
